BIOCARTA_EIF2_PATHWAY
Homo sapiens, MSigDB C2, Enrichment Map gene sets

Genes (9):
- EIF2S3 (eukaryotic translation initiation factor 2 subunit gamma)
- EIF2B5 (eukaryotic translation initiation factor 2B subunit epsilon)
- EIF2S2 (eukaryotic translation initiation factor 2 subunit beta)
- EIF2AK4 (eukaryotic translation initiation factor 2 alpha kinase 4)
- EIF2AK1 (eukaryotic translation initiation factor 2 alpha kinase 1)
- EIF2AK2 (eukaryotic translation initiation factor 2 alpha kinase 2)
- EIF5 (eukaryotic translation initiation factor 5)
- EIF2S1 (eukaryotic translation initiation factor 2 subunit alpha)
- GSK3B (glycogen synthase kinase 3 beta)
